# positive regulation of hydrogen peroxide catabolic process (GO:1903285)

Organism: Homo sapiens
Source: miEAA, GO Annotations indirect mature

microRNAs (4):
- hsa-miR-34c-5p
- hsa-miR-34b-3p
- hsa-miR-153-3p
- hsa-miR-7-5p
